Cell type: Natural killer cell, Colon
Species: Homo sapiens
Database: CellMarker 2.0
Cell Ontology: CL:0000623
Papers: Intrinsic Resistance to Immune Checkpoint Blockade in a Mismatch Repair-Deficient Colorectal Cancer. Cancer immunology research 2019 (PMID 31217164)
Tissue: Colon
Condition: normal

Marker genes (1):
- NCAM1 (neural cell adhesion molecule 1): reported as CD56; experiment (PMID 31217164)
